Relations of Homo sapiens MIR100HG in curated interaction databases, through Pathway Commons

MIR100HG interacts with RIGI (BioGRID) [PMID 32513696]; YAP1 (BioGRID) [PMID 31619268].